Organism: Rattus norvegicus
Source: miEAA, miRWalk Pathways mature

microRNAs (9):
- rno-miR-384-5p
- rno-miR-15b-5p
- rno-miR-124-3p
- rno-miR-18a-5p
- rno-miR-1-3p
- rno-miR-144-3p
- rno-miR-16-5p
- rno-miR-290
- rno-miR-24-3p

microRNA set: WP569 IL 2 Signaling pathway
